GO term: dentate gyrus development
Species: Bos taurus
Database: Gene Ontology annotations
Description: The process whose specific outcome is the progression of the dentate gyrus over time, from its formation to the mature structure. The dentate gyrus is one of two interlocking gyri of the hippocampus. It contains granule cells, which project to the pyramidal cells and interneurons of the CA3 region of the ammon gyrus.
Identifier: GO:0021542
Parent terms: is a animal gross anatomical part developmental process; part of hippocampus development
Aspect: biological process
Evidence codes: IEA electronic annotation; ISS sequence or structural similarity

Genes annotated directly (2):
- TMEM108 (transmembrane protein 108): involved in, ISS; IEA
- FXR1 (FMR1 autosomal homolog 1): involved in, IEA; ISS

Genes annotated directly: involved in, IEA (4):
BLOC1S6, NEUROD1, PROX1, TUBA1A
